PMC8168470-Table 5.Xlsx-Casp-1 GSDMD Up-E-MTAB-7961-f
Homo sapiens, Enrichr library Rummagene signatures

Study: PMC8168470, E-MTAB-7961
Set type: gene sets mined from supplementary tables of open-access papers
Resource: https://rummagene.com/

Labelled up (13):
ADK, ALDOC, AREG, DGKH, FAM3C, FAS, GSTO1, LAMC1, LDHB, LSR, NUCB2, PLOD3, SDC4
